beta-D-galactose catabolic process via UDP-galactose, Leloir pathway
Xenopus tropicalis, Gene Ontology annotations

The chemical reactions and pathways resulting in the breakdown of beta-D-galactose, via the intermediate UDP-galactose.

Identifier: GO:0033499
Synonyms: galactose breakdown via UDP-galactose; galactose catabolism via UDP-galactose; galactose degradation via UDP-galactose; Leloir Pathway
Parent terms: is a galactose catabolic process; is a organophosphate metabolic process; is a carbohydrate derivative metabolic process
Aspect: biological process
Evidence codes: IBA biological aspect of ancestor; IEA electronic annotation

Genes annotated directly (3):
- gale (UDP-galactose-4-epimerase): involved in, IBA
- galk1 (galactokinase 1): acts upstream of or within, IEA
- galm (galactose mutarotase (aldose 1-epimerase)): involved in, IBA
